Organism: Homo sapiens
Source: GenCC gene-disease validity submissions

Genes (1):
- VPS35L (VPS35 endosomal protein sorting factor like): limited (autosomal recessive, Ambry Genetics)

Disease: Ritscher-Schinzel syndrome 3
Identifier: MONDO:0030864
